Organism: Homo sapiens
Source: MSigDB 2026.2.Hs, GO biological process

Members (8):
ALOX12B, GSTM1, ALOX12, GSTP1, GSTM2, ALOX15B, ALOXE3, ALOX15

Gene list: GOBP_HEPOXILIN_BIOSYNTHETIC_PROCESS
hepoxilin biosynthetic process
Exact source: GO:0051122
